Organism: Homo sapiens
Source: Harmonizome dataset JASPAR Predicted Human Transcription Factor Targets 2025
Set type: transcription factor
Association: target gene-transcription factor associations predicted using known transcription factor binding site motifs
Measurement: association by computational motif search

Genes (78):
- TFDP3 (transcription factor Dp family member 3)
- H4C15 (H4 clustered histone 15)
- PRR20E (proline rich 20E)
- HOXB5 (homeobox B5)
- ISY1-RAB43 (ISY1-RAB43 readthrough)
- SAP18 (Sin3A associated protein 18)
- CAND1 (cullin associated and neddylation dissociated 1)
- GDI1 (GDP dissociation inhibitor 1)
- KLF18 (KLF transcription factor 18)
- H2AC11 (H2A clustered histone 11)
- RPL9 (ribosomal protein L9)
- LIAS (lipoic acid synthetase)
- CCNH (cyclin H)
- ARHGEF7 (Rho guanine nucleotide exchange factor 7)
- PLD3 (phospholipase D family member 3)
- RBM25 (RNA binding motif protein 25)
- SRSF9 (serine and arginine rich splicing factor 9)
- H2BC4 (H2B clustered histone 4)
- FUBP1 (far upstream element binding protein 1)
- DNAJB4 (DnaJ heat shock protein family (Hsp40) member B4)
- GIPC2 (GIPC PDZ domain containing family member 2)
- OIP5 (Opa interacting protein 5)
- EIF3D (eukaryotic translation initiation factor 3 subunit D)
- ELOVL5 (ELOVL fatty acid elongase 5)
- FAM90A19 (family with sequence similarity 90 member A19)
- FAM90A10 (family with sequence similarity 90 member A10)
- IFT52 (intraflagellar transport 52)
- EIF3H (eukaryotic translation initiation factor 3 subunit H)
- FAM114A2 (family with sequence similarity 114 member A2)
- MFAP3 (microfibril associated protein 3)
- XAGE1A (X antigen family member 1A)
- GDNF (glial cell derived neurotrophic factor)
- TBPL1 (TATA-box binding protein like 1)
- KRT222 (keratin 222)
- ITPR3 (inositol 1,4,5-trisphosphate receptor type 3)
- TTC1 (tetratricopeptide repeat domain 1)
- C2CD3 (C2 domain containing 3 centriole elongation regulator)
- TFCP2 (transcription factor CP2)
- DRAM2 (DNA damage regulated autophagy modulator 2)
- CDKL2 (cyclin dependent kinase like 2)
- TRIM50 (tripartite motif containing 50)
- FKTN (fukutin)
- KIAA0586 (KIAA0586)
- DHRS9 (dehydrogenase/reductase 9)
- CEP162 (centrosomal protein 162)
- STX4 (syntaxin 4)
- ZC3H13 (zinc finger CCCH-type containing 13)
- PIAS1 (protein inhibitor of activated STAT 1)
- ZNF552 (zinc finger protein 552)
- DDX3X (DEAD-box helicase 3 X-linked)
- SLC25A16 (solute carrier family 25 member 16)
- CYLC2 (cylicin 2)
- DRAXIN (dorsal inhibitory axon guidance protein)
- NSUN6 (NOP2/Sun RNA methyltransferase 6)
- ZNF41 (zinc finger protein 41)
- TSPY10 (testis specific protein Y-linked 10)
- MARK3 (microtubule affinity regulating kinase 3)
- HNRNPA0 (heterogeneous nuclear ribonucleoprotein A0)
- SUV39H2 (SUV39H2 histone lysine methyltransferase)
- MRPL1 (mitochondrial ribosomal protein L1)
- OS9 (OS9 endoplasmic reticulum lectin)
- CEBPZ (CCAAT enhancer binding protein zeta)
- NDUFAF7 (NADH:ubiquinone oxidoreductase complex assembly factor 7)
- GMNN (geminin DNA replication inhibitor)
- OR2A7 (olfactory receptor family 2 subfamily A member 7)
- NDUFV2 (NADH:ubiquinone oxidoreductase core subunit V2)
- AURKB (aurora kinase B)
- POTEB3 (POTE ankyrin domain family member B3)
- ADD3 (adducin 3)
- TKFC (triokinase and FMN cyclase)
- CTDSPL2 (CTD small phosphatase like 2)
- SMARCA5 (SNF2 related chromatin remodeling ATPase 5)
- DDX59-AS1 (DDX59 antisense RNA 1)
- SCAND3 (SCAN domain containing 3)
- LMBRD1 (LMBR1 domain containing 1)
- PPIAL4C (peptidylprolyl isomerase A like 4C)
- PPIAL4E (peptidylprolyl isomerase A like 4E)
- PPIAL4A (peptidylprolyl isomerase A like 4A)

Set: HOXA9
homeobox A9. In vertebrates, the genes encoding the class of transcription factors called homeobox genes are found in clusters named A, B, C, and D on four separate chromosomes. Expression of these proteins is spatially and temporally regulated during embryonic development. This gene is part of the A cluster on chromosome 7 and encodes a DNA-binding transcription factor which may regulate gene expression, morphogenesis, and differentiation. This gene is highly similar to the abdominal-B (Abd-B) gene of Drosophila. A specific translocation event which causes a fusion between this gene and the NUP98 gene has been associated with myeloid leukemogenesis. Read-through transcription exists between this gene and the upstream homeobox A10 (HOXA10) gene.[provided by RefSeq, Mar 2011] (NCBI Entrez Gene Database, 3205)
Link: https://ncbi.nlm.nih.gov/gene/3205
